Organism: Homo sapiens
Source: miEAA, miRPathDB GO Biological process mature

microRNAs (2):
hsa-miR-320c hsa-miR-448

microRNA set: membrane invagination
